# motor neuron migration (GO:0097475)

Organism: Danio rerio
Source: FishEnrichr library GO Biological Process GeneRIF Predicted zscore
Set type: genes predicted for the term from their co-expression with genes already linked to it

Genes (100):
acvr1l, ajuba, akap12b, alcamb, amotl2a, anln, arf1, aspm, cad, cdc25b, cdh5, cdt1, cemip2, cers2b, chd7, chd8, ctcf, ctnna1, ctnnb2, cxadr, ddx39ab, dld, dtl, dvl2, eftud2,
elavl1a, eng, epb41l5, ephb4a, ephb4b, esco2, etv4, ezh2, fbl, fermt2, fgfr1a, flt1, foxh1, frem1b, gja9b, gli2b, gpc4, grhl3, gspt1l, has2, hcfc1a, hdac1, heatr1, heg1, igf2bp1,
itga5, kdm6ba, kdr, kdrl, krt8, lama1, lamb1a, lft1, nanog, ncapd2, ncaph, nipblb, nolc1, notch1b, nucleolin, pak4, pard6gb, pcna, pip5k1aa, pou5f3, ppfia1, prpf8, qkia, rac1a, racgap1,
rad21a, rarab, rbpja, ror2, sae1, sall4, scrib, slc16a1b, smad5, smarca4a, smarcc1a, smo, snai1a, sox11b, sox19a, ssrp1a, tbx16, tdgf1, tnpo2a, trpv4, ttk, uhrf1, wee1, yap1, znf574
